# Defense Response to Bacterium (GO:0042742)

Organism: Homo sapiens
Source: Enrichr library GO Biological Process 2026
Set type: genes annotated to a Gene Ontology biological process
Resource: http://www.geneontology.org/

Genes (236):
DEFB127, TLR3, RARRES2, H2BC21, NOS2, FCN2, LTF, TF, DEFB136, OAS3, WFDC9, WFDC13, S100A14, SHC1, PGLYRP3, WFDC3, LACRT, DEFB126, PRKCD, H2BC18, GBP1, LYZ, RBCK1, SPN, NAGK,
ROMO1, H2BC12L, IRGM, PPP1R11, DEFB107A, RPL30, ANG, AQP1, IL23A, TNFRSF14, RNASE8, HLA-A, LYST, NOD2, SLPI, H2BC9, RNASE7, SLC11A1, UMOD, RNF31, DEFA5, STAB2, NAIP, OPTN, WFDC12,
TLR6, APOL1, NLRP6, GSDMD, RASGRP4, PCYOX1L, OAS2, HAMP, LPO, NFKB1, TAB3, ELANE, RNASE1, DEFA4, LCE3A, SEMG1, LYZL4, PGLYRP2, IL6R, PGLYRP1, COLEC12, SPRR2A, FCER2, ADGRB1, SLAMF8,
TAB2, RPL39, BPI, RNASE6, LALBA, BPIFA1, IFNE, EPPIN, LCE3B, RPS19, H2BC11, DEFA6, SERPINE1, RAB1A, H2BC14, TSLP, IL1B, H2BC3, CST11, MBL2, DROSHA, EPX, DEFB119, GSDMB, LYPD8,
TLR9, DEFB106A, HMGB2, CRP, LYG2, GBP4, ANKRD17, AKIRIN2, RNASE13, WFDC10B, DEFB114, DEFB104A, PI3, TIRAP, GNLY, SYK, CHGA, IL18RAP, GBP3, ANXA3, SLC15A2, STAB1, MARCHF2, MR1, DEFB4A,
GALP, FAU, S100A8, SHARPIN, REG3G, CFP, RNASE9, NPY, IL6, PLA2G1B, PLA2G2A, FGR, HTN3, JCHAIN, LYG1, GPR15LG, IL12B, PGLYRP4, SFTPD, HLA-E, IL18R1, IL23R, MPO, H2BC5, TFEB,
CASP4, DEFB128, MPEG1, NLRC4, RNASE10, H2BC26, RNASE3, AZU1, GSDMA, KRT6A, PRB3, TREM2, S100A12, MICA, WFDC2, ISG15, MYD88, TAC1, VIP, ADM, GBP7, CXCL13, MAVS, LCE3C, DEFB130A,
DEFA3, IL18, H2BC15, DEFB103A, TLR2, S100A9, OAS1, ZNFX1, WFDC11, SEMG2, RIPK2, DEFB109B, GSDMC, PLA2G6, LBP, SELP, DEFB132, CAMP, FPR2, RNASE12, DEFA1, RNF213, DEFB110, H2BC17, XIAP,
LYZL6, RNASE2, H2BC12, LCN2, B2M, WFDC10A, DEFB1, GBP6, ZG16B, IL33, TLR4, ADAM17, RNASE4, SLC30A1, PYCARD, CASP1, DEFB118, CALCA, MAP3K7, H2BC13, IL12A, NLRP1, DCD, CTSG, IL26,
HTN1, DMBT1, NOD1, WFDC5, IKBKG, H2BC10, RNASE11, APP, GBP2, CEBPB, DEFB130B
